Organism: Caenorhabditis elegans
Source: singleCellBase
Tissue: Embryos

Markers, PMID 31488706 (1):
- inx-12 (Innexin-12)

Cell type: Anterior arcade cells, Embryos
Papers: C. elegansA lineage-resolved molecular atlas of embryogenesis at single-cell resolution
